Gene list: Dystonia 6 torsion
Species: Homo sapiens
Database: Enrichr library Rare Diseases AutoRIF ARCHS4 Predictions
Set type: genes associated with a disease
Resource: https://amp.pharm.mssm.edu/geneshot/

Genes (200):
NCS1, SND1, LONP1, GOT1, CLSTN3, RASGRF1, CALM3, CDK16, PPP2R2C, MYBBP1A, HPCAL4, SNAP25, PRPF19, KLC2, MYBL2, CPLX2, RAB3A, LARP1, PACSIN1, TNPO2, OLFM1, SLC12A5, NPTXR, SLC39A7, DYNC1H1,
CTIF, AK5, VARS1, FBXO41, ATP13A2, LRRC59, AARS1, SLC6A17, STX1B, KIF5A, NGEF, RUNDC3A, DLG4, DNM1, ANKRD52, DYNC1I1, CAMKK2, HCN2, FAIM2, GARS1, KCNC1, ATG9A, SCN1B, PRKAR1B, SNCB,
HUWE1, LMNB2, VSNL1, SUPT6H, YWHAG, SPTAN1, TPPP, RAD23B, GABRD, CBX6, NPLOC4, TRAP1, HCFC1, NOMO2, SYT1, LGI3, ATXN2L, SV2B, NOC2L, RNF187, EIF3B, SNPH, GANAB, TUBB4A, EPB41L1,
SERPINI1, SF3B3, YARS1, RIMS3, KCNT1, MAPRE3, SYNGR1, GCN1, UNC13A, FAM163B, NSD2, LRPPRC, SLC25A23, BCL2L2, SYN2, STXBP1, ESPL1, CTXN3, PPP3R1, ASPNAT, KCNJ9, PSMD2, PREPL, EIF4G1, THOP1,
KIFC1, GRIN1, CHN1, PPFIA3, RANGAP1, CLTC, ATP2B2, CAMK2A, NPTX1, PI4KA, CKAP5, UBAP2L, CLUH, SYNJ1, NCAPD2, PRKDC, MAP3K10, MAPK8IP2, PRPF8, STIP1, WSB2, ATP6V0A1, CNTNAP1, RP5-1187M17.10, E2F1,
SMPD4, DNAJC6, PKM, NCDN, NRSN2, SNAP91, SCAMP5, YWHAH, MAP1A, NOMO1, RAP1GAP, SPRYD3, SLC25A22, DDB1, SCAF1, AP2B1, SYNGR3, KIF1A, MAP4, CAMK2B, HDLBP, TSPAN7, SPTBN4, CLPTM1, ADAM11,
BLTP2, DDN, TMEM63B, SYP, USP5, SLC17A7, ATAD2, ICAM5, SYT7, THY1, DHX37, ALDOA, PNMA8B, IQSEC2, TMEM151B, NPTN, NUP188, CPLX1, PRRC2A, SURF4, SLC8A2, ARHGEF25, GNAO1, PPP5C, ANLN,
DCTN1, CDK5R2, QDPR, INCENP, FAM168B, PHYHIP, UBR4, SYN1, PRKCE, NOP14, PTPA, LYNX1, FKBP9, ATP6V1E1, AP2M1, SULT4A1, FBXL16, BSN, ACLY, STX1A, FOXM1, PTPN11, BRSK1, SPTBN2, RPTOR
